# positive regulation of meiotic DNA double-strand break formation

Organism: Drosophila melanogaster
Source: Gene Ontology annotations
Aspect: biological process
Evidence codes: IGI genetic interaction; IMP mutant phenotype

Any process that activates or increases the frequency, rate or extent of meiotic DNA double-strand break formation.

Genes annotated directly (3):
- narya (narya): involved in, IGI with vilya PMID:30615609; IGI with nenya PMID:30615609
- nenya (nenya): involved in, IGI with narya PMID:30615609
- vilya (vilya): involved in, IMP PMID:26452093; IGI with narya PMID:30615609

Identifier: GO:1903343
Synonyms: up regulation of meiotic DNA double-strand break formation; up-regulation of meiotic DNA double-strand break formation; upregulation of meiotic DNA double-strand break formation
Parent terms: is a positive regulation of DNA metabolic process; is a positive regulation of cell cycle process; is a regulation of meiotic DNA double-strand break formation; is a positive regulation of reproductive process
Regulates: positively regulates meiotic DNA double-strand break formation
